Organism: Homo sapiens
Source: Enrichr library Jensen COMPARTMENTS
Set type: proteins located in a subcellular compartment
Resource: http://compartments.jensenlab.org/

Genes (111):
AAK1, ADCYAP1, ADORA1, ADRA2C, AP1S1, AP2M1, AP3D1, APP, ATP6V0D1, CABP4, CALB1, CALB2, CALCA, CCK, CDH8, CHRM1, CHRM2, CHRM3, CNGB1, CPLX1, CPLX2, CRHBP, DGKI, DNAJC5, DPYSL2,
DRD2, ELK1, EPHA4, FKBP1A, FLRT3, FMR1, GHRH, GLUL, GNRH1, GOT1, GPER1, GRIK2, GRIK3, GRIK5, GRIN1, HCN3, HNRNPR, ILK, ITGA2, KCNA1, KCNA2, KCNA6, KCNAB2, KCNC2, KCNC4,
KCNIP3, KCNK2, LRRK2, NAPA, NMU, NPFF, NTRK2, NTS, NTSR1, OPHN1, OPRD1, OPRK1, OXT, P2RX3, P2RX4, PACSIN1, PDYN, PENK, PFN2, PNOC, POLG, PRSS12, PTPRN, PTPRN2, PVALB,
RAB3A, RAB5A, RAB7A, RGS10, RNF40, SEPTIN5, SEPTIN6, SLC17A8, SLC18A1, SLC18A2, SLC18A3, SLC32A1, SLC9A6, SNCA, SRI, SRSF10, STX3, STX6, STXBP1, SV2A, SYN1, SYNGR1, SYNJ1, SYP, SYT1,
SYT7, TANC1, TBC1D24, TH, TULP1, UCN, UCN3, UNC13A, UNC13B, UNC13C, VAMP1

Gene list: Axon terminus
